# negative regulation of muscle tissue development

Organism: Homo sapiens
Source: Harmonizome dataset GO Biological Process Annotations 2015
Set type: biological process

Any process that stops, prevents or reduces the frequency, rate or extent of muscle tissue development. (Gene Ontology, GO_1901862)

Genes (35):
- FGF8 (fibroblast growth factor 8)
- HDAC2 (histone deacetylase 2)
- SIRT2 (sirtuin 2)
- BMP4 (bone morphogenetic protein 4)
- LEF1 (lymphoid enhancer binding factor 1)
- GSK3A (glycogen synthase kinase 3 alpha)
- USP19 (ubiquitin specific peptidase 19)
- YBX3 (Y-box binding protein 3)
- S100B (S100 calcium binding protein B)
- LUC7L (LUC7 like)
- MSTN (myostatin)
- TSC22D3 (TSC22 domain family member 3)
- TGFB1 (transforming growth factor beta 1)
- USP2 (ubiquitin specific peptidase 2)
- PRICKLE1 (prickle planar cell polarity protein 1)
- TGFBR2 (transforming growth factor beta receptor 2)
- NRAS (NRAS proto-oncogene, GTPase)
- DKK1 (dickkopf Wnt signaling pathway inhibitor 1)
- BMP2 (bone morphogenetic protein 2)
- SAV1 (salvador family WW domain containing protein 1)
- GJA1 (gap junction protein alpha 1)
- SIX4 (SIX homeobox 4)
- CAV3 (caveolin 3)
- TBX5 (T-box transcription factor 5)
- BDNF (brain derived neurotrophic factor)
- TP73 (tumor protein p73)
- PI16 (peptidase inhibitor 16)
- FGF3 (fibroblast growth factor 3)
- RBP4 (retinol binding protein 4)
- TWIST1 (twist family bHLH transcription factor 1)
- MYOCD (myocardin)
- SOX15 (SRY-box transcription factor 15)
- NOG (noggin)
- SHH (sonic hedgehog signaling molecule)
- LRP6 (LDL receptor related protein 6)

Link: http://amigo.geneontology.org/amigo/term/GO:1901862
